# Epithelial cell:Bone

Organism: Homo sapiens
Source: Enrichr library CellMarker Augmented 2021
Set type: marker genes of a cell type
Resource: http://biocc.hrbmu.edu.cn/CellMarker/

Genes (97):
ACVRL1, ADCY4, ADGRA2, ADGRL4, ANPEP, APOL3, ARHGAP31, ARSA, BGN, C1QA, C1QC, CALHM2, CCL2, CD248, CD68, CD93, CLEC14A, CLEC3B, CMKLR1, COL8A2, COPZ2, CSF1, CSF1R, CTSA, CTSB,
CTSK, CTSZ, DAB2, ECM1, ECSCR, EFEMP2, EMILIN1, EMP1, ENG, GRN, GSDMD, GSN, HIC1, HLX, HTRA3, ICAM1, IFI16, IGFBP7, ITGA5, LGALS1, LIMS2, LRRC32, LTBP2, MGAT1, MGLL,
MMP14, MMP19, MVP, NUCB1, PARP10, PDCD1LG2, PDGFRB, PLAC9, PLEKHO2, PLXND1, PML, PTGS1, RCN3, RIN3, ROBO4, RRAS, SAMD9L, SH2B3, SLAMF8, SLC15A3, SLC39A13, SLC43A3, SMPD1, SRGN, SSC5D,
STAB1, STAT6, TAGLN, TCIRG1, TGFBI, TGFBR2, TICAM1, TIE1, TIMP1, TLN1, TLR4, TMEM119, TMEM204, TNFRSF14, TNFSF12, TNS1, TPP1, TRPV2, UBA7, VAMP5, VWF, ZNF469
